Organism: Aspergillus nidulans FGSC A4
Source: Gene Ontology annotations
Aspect: biological process
Evidence codes: IEA electronic annotation

Genes annotated directly (1):
- cdcA (phosphoprotein phosphatase CDC14): involved in, IEA

GO term: positive regulation of exit from mitosis
Any process that activates or increases the rate of progression from anaphase/telophase (high mitotic CDK activity) to G1 (low mitotic CDK activity).
Identifier: GO:0031536
Synonyms: up regulation of exit from mitosis; up-regulation of exit from mitosis; upregulation of exit from mitosis
Parent terms: is a regulation of exit from mitosis; is a positive regulation of mitotic cell cycle phase transition
Regulates: positively regulates exit from mitosis
